Gene set: cytoplasm
Species: Saccharomyces cerevisiae
Database: YeastEnrichr library Cellular Component AutoRIF
Set type: genes linked to the term through PubMed papers that mention both

Genes (279):
ACT1, AEP1, AFT1, AIM14, AIM7, AKL1, ALD3, ALD4, ALD6, ALG3, AMS1, APE1, APE3, APE4, AQR1, ARF1, ASF1, ASN1, ASN2, ATG1, ATG11, ATG18, ATG2, ATG20, ATG21,
ATG32, ATG39, ATG40, ATG42, ATG7, ATG8, ATG9, ATP2, BIK1, BIM1, BMH1, BUB2, CCC2, CCR4, CDC13, CDC16, CDC28, CDC42, CDC48, CDC55, CHK1, CHS3, CHS7, CMD1, COF1,
COQ5, COQ8, COQ9, COX18, CPS1, CRM1, CSM1, CTT1, CYC1, CYM1, DAP2, DBP6, DCP2, DED1, DHH1, DHR2, DJP1, DOM34, DOT6, DPP1, ECM16, EGH1, ERG13, ERG25, ERG29,
ESP1, EXO1, FAS2, FKH1, FKH2, FLX1, FMN1, FPK1, FUS3, FZO1, GCN2, GCN4, GDH3, GET1, GET3, GRE1, GTR1, HBS1, HCM1, HHF1, HHF2, HHT1, HHT2, HOG1, HSC82,
HSP104, HSP82, HXT3, IBA57, ICP55, IDI1, ILV1, IMH1, INO1, IPA1, ISC1, ITR1, JSN1, KAR1, KAR2, KAR9, KIN82, KSS1, LDH1, LNP1, LPP1, LRP1, LSG1, LST8, MAF1,
MAL11, MAL31, MCD1, MCP1, MDH1, MDH2, MDH3, MEC1, MIG1, MKS1, MMT1, MMT2, MPT5, MSF1, MSN2, MSN4, MSP1, MTR4, MVD1, NEM1, NHX1, NMA111, NOG1, NOP56, NOP8,
NUP49, NVJ1, OXA1, PAH1, PAN1, PDC6, PDS1, PEP1, PEP4, PET20, PEX30, PEX34, PHA2, PIB2, PPG1, PRB1, PRC1, PRP2, PRP3, PUF2, PUF3, PUF4, RAS2, RAT1, RHO5,
RIO1, RIO2, RKR1, RLI1, RNT1, ROQ1, RPB2, RPB4, RPB7, RPD3, RPL1B, RPL24A, RPP1, RQC1, RQC2, RRP6, RSA3, RTG1, RTG2, RTG3, SAC1, SAC6, SAM37, SAR1, SAT4,
SCD6, SCH9, SCO1, SEC13, SEC61, SEC63, SEC7, SEI1, SFC1, SFI1, SFP1, SGE1, SIT4, SKT5, SLK19, SLT2, SNC1, SNF1, SNX4, SOD2, SPC72, SPF1, SPO7, SPT15, SPT2,
SSA3, SSA4, SSD1, STI1, STU1, STU2, SUP45, TAE1, TAP42, TEF1, TOD6, TOG1, TOM22, TOM40, TOM70, TOR1, TOR2, TRL1, TSA1, TSA2, TSR1, TUB2, TYC1, UBI4, UBR1,
ULP1, ULP2, ULS1, URB1, URB2, UTP14, VAM6, VMS1, VNX1, VPS13, VPS30, VPS34, VPS41, VRG4, YAP1, YAP5, YAT1, YCK3, YDR365W-B, YEF3, YFH1, YIF1, YIP1, YLR419W, YPK9,
YPR147C, YPT31, YPT7, YVC1
